Organism: Homo sapiens
Source: Enrichr library GO Biological Process 2026
Set type: genes annotated to a Gene Ontology biological process
Resource: http://www.geneontology.org/

Genes (9):
- GOT1 (glutamic-oxaloacetic transaminase 1)
- GOT2 (glutamic-oxaloacetic transaminase 2)
- MDH1 (malate dehydrogenase 1)
- MDH2 (malate dehydrogenase 2)
- SLC25A11 (solute carrier family 25 member 11)
- SLC25A12 (solute carrier family 25 member 12)
- SLC25A13 (solute carrier family 25 member 13)
- SLC25A18 (solute carrier family 25 member 18)
- SLC25A22 (solute carrier family 25 member 22)

Gene list: Malate-aspartate Shuttle (GO:0043490)
